Organism: Homo sapiens
Source: Enrichr library ARCHS4 TFs Coexp
Set type: genes whose expression correlates most with the named gene across public RNA-seq samples
Resource: http://amp.pharm.mssm.edu/archs4

Genes (299):
ABCC13, AC016549.1, AC074141.1, AC080125.1, AC156455.2, AC254952.1, ACTG1P1, ACTR6, AKAP9, AL353898.1, ALG14, ANKRD12, ANKRD20A1, ANKRD36B, AP006285.1, AP006285.2, ARHGAP28, ARID1B, ARSF, ASB3, ASMT, ASPA, ATP6AP1L, ATP6V1G1P7, ATRX,
BAZ2B, BLOC1S3, BLTP3B, BPHL, C1orf52, C2orf81, C2orf92, CA5A, CASP16P, CCDC122, CCDC150, CCDC169, CCDC171, CCDC66, CCDC90B, CD33, CDKAL1, CEACAM22P, CEP135, CFAP69, CFL1P1, CHRNA7, CIART, COG8, COQ6,
CPT1C, CRBN, CTBP2P8, CTC-209L16.1, CTC-412M14.5, CTD-2192J16.20, CTD-2554C21.2, CYP3A43, CYP46A1, DCP1A, DELEC1, DEPDC4, DSG4, DYNAP, EFCAB6, ELMOD3, ELOCP31, EYS, F2RL3, FAAP24, FAM177A1, FAM221A, FAM228A, FAM228B, FBXO36,
FRMD1, FUT2BP, GHR, GLCCI1, GLIPR1L2, GMEB1, GPR137C, GRIA3, GRM6, GSTA4, GYG2P1, H2BC26, HECTD2, HERC2P3, HINFP, HLA-L, HSPB9, HSPE1P5, HTN1, HTRA4, HYAL4, HYPK, IFT81, INTU, ITPRID1,
IZUMO2, JAKMIP2, KCNE4, KCNK6, KCNV1, KIAA0586, KIR3DX1, KMT2E, LDHAL6CP, LHFPL5, LHX6, LRIG2, LRRC37B, LUZP4, MBD5, MED17, METTL22, MICOS10, MKRN3, MLLT11, MORF4L1, MPLKIP, MTFMT, MTHFD2L, MTMR9,
MTND2P23, N4BP2L2, NCBP2, NFYB, NPAP1P3, NPFFR1, NSUN6, NUDT9, NUGGC, NXNL2, NXPH1, ODF2L, OR10AA1P, OR4A14P, OR7D2, OSER1, OSGEPL1, OVCH1, OXNAD1, PABPC1P11, PACRGL, PAIP2, PAPOLG, PCBD2, PCDHA4,
PDZD11, PEX13, PGAP1, PHF20, PHYHD1, PIWIL3, PKD1L2, POLB, POTEB3, POTEC, PPIP5K2, PPP1R26P4, PRDM5, PTCD3, PTCHD1, PTP4A1P3, PUS7L, PYROXD1, RBBP4P1, REDIC1, RMI1, RP1-296G17.3, RP11-111M22.2, RP11-115A14.1, RP11-15G8.1,
RP11-262M14.2, RP11-307A17.2, RP11-345J4.5, RP11-34P1.1, RP11-386I23.1, RP11-3J10.7, RP11-3K24.3, RP11-420K14.6, RP11-453N18.1, RP11-455G16.1, RP11-467N20.7, RP11-473P24.2, RP11-51L5.5, RP11-536C10.3, RP11-551G24.2, RP11-646I6.3, RP11-685B14.3, RP11-749H20.3, RP11-74M13.4, RP5-1063M23.3, RPL19P20, RPL37AP1, RPS4XP5, RRN3P1, RSPRY1,
RTN1, RUFY2, SCAI, SCRG1, SH2D6, SHPRH, SIAH1, SLC14A2, SLC19A2, SLC19A4P, SLC30A2, SLC38A6, SLC60A2, SLFN12L, SMN2, SMUG1, SP9, SPAST, SPATA6L, SRGAP3, SRP14, STK33, STX8P1, SUN3, SUZ12P1,
TBC1D32, TBX6, TCAF2, TCEANC, TDRKH, TEX9, TIA1, TM2D1, TMC2, TMEM116, TMEM170A, TMEM213, TMEM78, TMSB15A, TNRC6B, TPTE2P2, TRMT44, TRO, UBE2B, UBE2D1, UBE2Q2P2, UNGP1, UPF2, USP3, WDR73,
WFDC11, WHAMMP3, WSB1, XKR9, ZBED5, ZBTB8B, ZDHHC15, ZFP14, ZFP2, ZFP82, ZKSCAN3, ZMYM5, ZNF10, ZNF195, ZNF271P, ZNF280D, ZNF286B, ZNF292, ZNF333, ZNF347, ZNF382, ZNF415, ZNF426, ZNF441, ZNF454,
ZNF462, ZNF471, ZNF480, ZNF486, ZNF506, ZNF519, ZNF626, ZNF627, ZNF669, ZNF675, ZNF695, ZNF702P, ZNF708, ZNF713, ZNF738, ZNF766, ZNF793, ZNF814, ZNF829, ZNF891, ZNF969P, ZNF99, ZSCAN30, ZSCAN5A

Set: ZNF564 human tf ARCHS4 coexpression
